Organism: Rattus norvegicus
Source: miEAA, GO Annotations indirect mature

microRNAs (1):
- rno-let-7d-3p

microRNA set: negative regulation of double-strand break repair via nonhomologous end joining (GO:2001033)
